RNU1-28P (Homo sapiens): relations recorded in curated interaction databases

RNU1-28P interacts with TRIM25 (BioGRID) [PMID 29117863].